# Hirschsprung disease, susceptibility to, 1

Organism: Homo sapiens
Source: GenCC gene-disease validity submissions

Genes (1):
- RET (ret proto-oncogene): strong (autosomal dominant, Labcorp Genetics (formerly Invitae)) PMID:142623 PMID:8401580

Identifier: MONDO:0007723
